Organism: Homo sapiens
Source: Enrichr library Rare Diseases AutoRIF ARCHS4 Predictions
Set type: genes associated with a disease
Resource: https://amp.pharm.mssm.edu/geneshot/

Genes (200):
STAT6, DHX58, FMNL1, CEACAM3, HCAR2, MYO1F, TOM1, RELB, STK40, CCR1, CASP5, CD274, CXCL3, IFNGR2, CYTH1, HLA-B, LGALS9, GPR132, PTAFR, KDM6B, CCL3L3, RAPGEF1, BCL2A1, VASP, MSC,
PLCB2, LIMK2, LILRB4, IL10RA, SH3BP1, MAP2K3, TICAM1, SMAP2, MGAT1, AOAH, ARHGAP27, NCF1B, LYN, SOCS3, MAPKAPK2, OSCAR, SRC, PTGS2, SLAMF7, ADORA2A, GBP2, ALOX5, LILRB2, METRNL, NFKB1,
CTSS, RHOG, FPR1, AMPD3, FGR, ADGRE5, LILRA5, ARHGAP30, SOD2, CCR5, PFKFB3, TNIP1, LFNG, TAP1, ITGAX, TGFB1, ARAP1, STX11, NFAM1, BCL3, N4BP1, GRAMD1A, IRF5, IL27, LRRC25,
SBNO2, SIGLEC14, MYO9B, SLC2A6, GNAI2, PILRA, NINJ1, IL1RN, TFEB, RHBDF2, PIK3AP1, NCF1C, NADK, CD68, HELZ2, ACSL1, SIGLEC5, ABTB1, IRF1, MAN2B1, ABCA7, FCGRT, ICAM1, LITAF, EMILIN2,
NCF1, TNFAIP2, ADA2, ZDHHC18, SLC15A3, SIRPA, SPHK1, MYO1G, SERPINB2, IRAK2, PPP1R18, ARHGAP45, PIK3R5, LCP2, ELL, OGFR, SIGLEC9, NCF2, HK3, TCIRG1, GPSM3, MMP19, TLR2, CSF2RB, ADAM8,
LILRA6, DENND5A, EFHD2, SECTM1, RIN3, MX2, TYMP, PARP10, GPR84, SIGLEC1, RELT, RNF19B, CCRL2, CHST15, EHBP1L1, GMIP, TYROBP, ARRB2, CD4, TLR8, HCLS1, AP5B1, PIM3, HCK, BCL6,
CYTH4, LAPTM5, UNC93B1, CLEC4E, CTSZ, IER3, SQOR, NOD2, AQP9, TREM1, PLAUR, NFKBIE, IL10, WAS, TRAF1, HLA-A, ADGRE2, LILRB3, PRKCD, IL17RA, GRN, CD14, IL1B, NFKB2, RASSF5,
ZC3H12A, TLR4, LILRB1, APOBR, PLEKHO2, SPI1, MTF1, CEBPB, TNFRSF1B, PPM1M, VAV1, C5AR1, HLA-E, DPEP2, CXCL8, SLC43A2, TNFRSF14, COTL1, PLEKHO1, TRIM25, OASL, EHD1, THEMIS2, VSIR, ELF4

Gene set: Collagenopathy type 2 alpha 1
